# ACCUAAU

Organism: Rattus norvegicus
Source: miEAA, miRBase Seed family mature

microRNAs (1):
rno-miR-463-5p
